Gene list: Tolosa Hunt syndrome
Species: Homo sapiens
Database: Enrichr library Rare Diseases AutoRIF Gene Lists
Set type: genes associated with a disease
Resource: https://amp.pharm.mssm.edu/geneshot/

Genes (24):
- SRI (sorcin)
- MCC (MCC regulator of Wnt signaling pathway)
- NES (nestin)
- ABO (ABO, alpha 1-3-N-acetylgalactosaminyltransferase and alpha 1-3-galactosyltransferase)
- CAPS (calcyphosine)
- MARS1 (methionyl-tRNA synthetase 1)
- FES (FES proto-oncogene, tyrosine kinase)
- CD4 (CD4 molecule)
- IDE (insulin degrading enzyme)
- BCR (BCR activator of RhoGEF and GTPase)
- ADM (adrenomedullin)
- CEACAM5 (CEA cell adhesion molecule 5)
- CAPS2 (calcyphosine 2)
- COIL (coilin)
- NUMB (NUMB endocytic adaptor protein)
- GALE (UDP-galactose-4-epimerase)
- C3 (complement C3)
- POLI (DNA polymerase iota)
- NF1 (neurofibromin 1)
- KIT (KIT proto-oncogene, receptor tyrosine kinase)
- NLRP3 (NLR family pyrin domain containing 3)
- STAR (steroidogenic acute regulatory protein)
- MSC (musculin)
- ADA (adenosine deaminase)
